GO term: cholesterol monooxygenase (side-chain-cleaving) activity
Species: Sus scrofa
Database: Gene Ontology annotations
Description: Catalysis of the reaction: cholesterol + reduced adrenal ferredoxin + O2 = pregnenolone + 4-methylpentanal + oxidized adrenal ferredoxin + H2O.
Identifier: GO:0008386
Parent terms: is a steroid hydroxylase activity; is a oxidoreductase activity, acting on paired donors, with incorporation or reduction of molecular oxygen, reduced iron-sulfur protein as one donor, and incorporation of one atom of oxygen
Aspect: molecular function
Evidence codes: EXP inferred from experiment; IBA biological aspect of ancestor; IEA electronic annotation; ISS sequence or structural similarity

Genes annotated directly (1):
- CYP11A1 (cytochrome P450 family 11 subfamily A member 1): enables, EXP PMID:1773895; EXP PMID:2039527; IEA; ISS; 1 more
